Organism: Homo sapiens
Source: Harmonizome dataset COMPARTMENTS Text-mining Protein Localization Evidence Scores
Set type: cellular component
Association: protein-cellular component associations from automated text-mining of biomedical literature
Measurement: association by text-mining

Genes (77):
WAS, PLS1, FMN1, C6orf15, PFN4, PFN2, PFN1, EXOC1, SPIRE1, AMPH, WIPF1, TPM1, TMOD4, FCHO1, PLXNB3, WIPF3, FBP1, CCT7, ACTR2, SEMA5A, RMND5A, VPS52, NMUR2, CDC42, EPS15,
AAK1, FMNL1, FSCN1, WDR1, ARPC2, NEDD4L, ITSN1, SRC, RAP2B, SEPTIN5, SAR1A, ARF3, RAB1B, TIPARP, FSCN3, ARHGDIA, FSCN2, PLS3, TAGLN, GAK, CDR1, HIP1R, SNX9, WIPF2, MDH2,
MDH1, PDXK, SEC63, GSN, NCR3, CAMKK2, RAB40AL, BIN1, EXOC2, ARHGAP18, MYO1B, STARD13, NGF, MYH1, WASL, CTTN, NHERF2, ARHGAP1, RAC2, ATP2B2, MYO5A, IARS1, FBXW7, CARS1, RAC3,
RAC1, F12

Set: endocytic patch
The part of the cell cortex consisting of an aggregation of proteins that will give rise to an endocytic vesicle. (Gene Ontology, GO_0061645)
